Organism: Rattus norvegicus
Source: Gene Ontology annotations
Aspect: cellular component
Evidence codes: IBA biological aspect of ancestor; IEA electronic annotation; ISO sequence orthology; ISS sequence or structural similarity; TAS traceable author statement

Genes annotated directly (4):
- Psmb9: part of, IEA; ISO
- Psmb1: part of, IEA; ISS; IBA; ISO
- Psmb8: part of, TAS PMID:1451788; IEA; ISS; ISO
- Psmb11: part of, IEA; ISO

Genes annotated directly: part of, IEA; ISS; ISO (14):
Psmb4, Psmb5, Psmb2, Psma4, Psma7, Psmb3, Psma6, Psma3, Psmb6, Psma2, Psma5, Psmb7, Psma1, Psmb10

Genes annotated directly: part of, IEA (4):
ENSRNOG00000070269, Psma8, Psmb3l2, Psmb6l1

GO term: proteasome core complex
A multisubunit barrel shaped endoprotease complex, which is the core of the proteasome complex.
Identifier: GO:0005839
Synonyms: macropain
Parent terms: is a intracellular protein-containing complex; is a catalytic complex; part of proteasome complex
Child terms with annotated genes: proteasome core complex, alpha-subunit complex (8); proteasome core complex, beta-subunit complex (12)
